Disease: myocarditis
Species: Caenorhabditis elegans
Database: Alliance of Genome Resources disease annotations
Description: An extrinsic cardiomyopathy that is characterized as an inflammation of the heart muscle.
Identifier: DOID:820
Synonyms: Carditis; Myocardial Inflammation; Myocarditides
Parent terms: is a cardiomyopathy; is a extrinsic cardiomyopathy
Child terms with annotated genes: neonatal nephrocutaneous inflammatory syndrome (1); neonatal inflammatory skin and bowel disease 1 (1); autoimmune myocarditis (17); rheumatic myocarditis (1)
Evidence codes: IEA electronic annotation

Associated genes (9):
- acn-1 (Inactive angiotensin-converting enzyme-related protein): implicated via orthology, IEA based on Ace (Rno)
- C54G4.4 (Sushi, von Willebrand factor type A, EGF and pentraxin domain-containing protein 1): implicated via orthology, IEA based on CD55 (Hsa)
- ced-3 (Cell death protein 3 subunit p17): marker via orthology, IEA based on CASP3 (Hsa)
- mif-1 (L-dopachrome isomerase): implicated via orthology, IEA based on Mif (Rno)
- pat-3 (Integrin beta pat-3): marker via orthology, IEA based on ITGB2 (Hsa)
- pyp-1 (Inorganic pyrophosphatase 1): implicated via orthology, IEA based on PPA2 (Sce)
- sta-1 (Signal transducer and activator of transcription 1): marker via orthology, IEA based on Stat6 (Rno)
- trx-1 (Thioredoxin-1): marker via orthology, IEA based on TXN (Hsa)
- trx-4 (Thioredoxin): marker via orthology, IEA based on TXN (Hsa)

Further genes annotated to more specific terms (19):
- nhr-23 (Nuclear hormone receptor family member nhr-23)
- gsnl-1 (Gelsolin-like protein 1)
- T15B7.1 (Fibrinogen C-terminal domain-containing protein)
- sir-2.1 (NAD-dependent protein deacetylase sir-2.1)
- rps-6 (Small ribosomal subunit protein eS6)
- clec-86 (C-type lectin domain-containing protein)
- sex-1 (Steroid hormone receptor family member cnr14)
- adm-4 (Disintegrin and metalloproteinase domain-containing protein 17 homolog)
- let-23 (Receptor tyrosine-protein kinase let-23;receptor protein-tyrosine kinase)
- hsp-4 (Endoplasmic reticulum chaperone BiP homolog;Heat shock 70 kDa protein D)
- grk-2 (G protein-coupled receptor kinase 2)
- hsp-3 (Heat shock 70 kDa protein C)
- myo-2 (Myosin-2)
- cav-1 (Caveolin;Caveolin-1)
- myo-5 (MYOsin heavy chain structural genes)
- shk-1 (Potassium voltage-gated channel protein shk-1)
- unc-54 (Myosin-4)
- hmg-1.2 (High mobility group protein 1.2)
- Y38H6C.8 (C-type lectin domain-containing protein)
